# resistance to valinomycin

Organism: Schizosaccharomyces pombe
Source: PomBase single-locus phenotype annotations

An increased chemical resistance phenotype observed in the vegetative growth phase of the life cycle in which cells grow in the presence of a higher concentration of valinomycin than normal.

Genes whose perturbation gives this phenotype (2):
- mdm31 (protein Mdm31): mdm31delta (deletion, cell growth assay) PMID:25483891
- pmd1 (leptomycin transmembrane transporter Pmd1): pmd1+ (wild_type, Overexpression, cell growth assay) PMID:8104396; pmd1+ (wild_type, Overexpression, cell growth assay) PMID:8119981

Identifier: FYPO:0000768
Synonyms: resistance to valinomycin during vegetative growth; resistant to valinomycin
Parent terms: is a increased resistance to chemical during vegetative growth
